# ERLEC1

Organism: Homo sapiens
Source: miEAA, NPInter mature

microRNAs (28):
- hsa-miR-26a-1-3p
- hsa-miR-1323
- hsa-miR-138-1-3p
- hsa-miR-374b-3p
- hsa-miR-331-3p
- hsa-miR-1206
- hsa-miR-130b-3p
- hsa-miR-150-3p
- hsa-miR-625-3p
- hsa-miR-374a-3p
- hsa-miR-1228-3p
- hsa-miR-548f-3p
- hsa-miR-548d-3p
- hsa-miR-1305
- hsa-miR-433-3p
- hsa-miR-369-3p
- hsa-miR-454-3p
- hsa-miR-32-3p
- hsa-miR-944
- hsa-miR-548u
- hsa-miR-205-3p
- hsa-miR-548o-3p
- hsa-miR-26a-2-3p
- hsa-miR-548a-3p
- hsa-miR-126-3p
- hsa-miR-548e-3p
- hsa-miR-548x-3p
- hsa-miR-656-3p
